# basal dendrite

Organism: Mus musculus
Source: Gene Ontology annotations
Aspect: cellular component
Evidence codes: IDA direct assay; IEA electronic annotation; IMP mutant phenotype; ISO sequence orthology

A dendrite that emerges near the basal pole of a neuron. In bipolar neurons, basal dendrites are either on the same side of the soma as the axon, or project toward the axon.

Genes annotated directly (7):
- Enpp1 (ectonucleotide pyrophosphatase/phosphodiesterase 1): located in, ISO
- Map1b (microtubule-associated protein 1B): located in, ISO; IEA
- Map2 (microtubule-associated protein 2): located in, ISO
- Mapk8 (mitogen-activated protein kinase 8): located in, IMP (existence overlaps protein phosphorylation) PMID:22683681
- Slc17a8 (solute carrier family 17 (sodium-dependent inorganic phosphate cotransporter), member 8): located in, ISO; IEA
- Slc4a10 (solute carrier family 4, sodium bicarbonate cotransporter-like, member 10): located in, IDA PMID:18165320
- Ykt6 (YKT6 v-SNARE homolog (S. cerevisiae)): located in, ISO; IEA

Further genes annotated to more specific terms (1):
Nefh

Identifier: GO:0097441
Synonyms: basilar dendrite
Parent terms: is a dendrite
Child terms with annotated genes: basal proximal dendrite (1)
